PMC6487791 F3
Homo sapiens, Enrichr library PFOCR Pathways 2023

Study: PMC6487791
Set type: genes read from a pathway figure of a published paper
Resource: https://pfocr.wikipathways.org/

Genes (9):
CDKN1A, CDK1, ATR, MDM2, WEE1, ATM, USP15, BAX, TP53
